hsa-miR-378a-5p
Homo sapiens, Harmonizome dataset MiRTarBase microRNA Targets

Link: http://mirtarbase.mbc.nctu.edu.tw/php/detail.php?mirtid=MIRT002084
Set type: microRNA
Association: target gene-microRNA associations from low-throughput or high-throughput microRNA targeting studies
Measurement: association by data aggregation

Genes (54):
- ING3 (inhibitor of growth family member 3)
- SLC16A9 (solute carrier family 16 member 9)
- PSMD3 (proteasome 26S subunit, non-ATPase 3)
- ETNK1 (ethanolamine kinase 1)
- PRMT1 (protein arginine methyltransferase 1)
- TPR (translocated promoter region, nuclear basket protein)
- UBR4 (ubiquitin protein ligase E3 component n-recognin 4)
- KXD1 (KxDL motif containing 1)
- BRIP1 (BRCA1 interacting DNA helicase 1)
- YEATS2 (YEATS domain containing 2)
- CHTF18 (chromosome transmission fidelity factor 18)
- GDE1 (glycerophosphodiester phosphodiesterase 1)
- FYCO1 (FYVE and coiled-coil domain autophagy adaptor 1)
- EIF3D (eukaryotic translation initiation factor 3 subunit D)
- AKAP8L (A-kinase anchoring protein 8 like)
- PTOV1 (PTOV1 extended AT-hook containing adaptor protein)
- MYO1B (myosin IB)
- ARC (activity regulated cytoskeleton associated protein)
- YWHAB (tyrosine 3-monooxygenase/tryptophan 5-monooxygenase activation protein beta)
- SART3 (spliceosome associated factor 3, U4/U6 recycling protein)
- HNRNPDL (heterogeneous nuclear ribonucleoprotein D like)
- ZNF485 (zinc finger protein 485)
- POLR2F (RNA polymerase II, I and III subunit F)
- MT-CO1 (mitochondrially encoded cytochrome c oxidase I)
- AP4B1 (adaptor related protein complex 4 subunit beta 1)
- IQSEC1 (IQ motif and Sec7 domain ArfGEF 1)
- CMTR2 (cap methyltransferase 2)
- TESMIN (testis expressed metallothionein like protein)
- IGSF3 (immunoglobulin superfamily member 3)
- ASXL2 (ASXL transcriptional regulator 2)
- SDF4 (stromal cell derived factor 4)
- PPARGC1A (PPARG coactivator 1 alpha)
- BRAF (B-Raf proto-oncogene, serine/threonine kinase)
- NT5DC3 (5'-nucleotidase domain containing 3)
- SYDE2 (synapse defective Rho GTPase homolog 2)
- CHD2 (chromodomain helicase DNA binding protein 2)
- C1QBP (complement C1q binding protein)
- RAP2B (RAP2B, member of RAS oncogene family)
- SUFU (SUFU negative regulator of hedgehog signaling)
- TALDO1 (transaldolase 1)
- TCAF1 (TRPM8 channel associated factor 1)
- CYB561A3 (cytochrome b561 family member A3)
- TUSC2 (tumor suppressor 2, mitochondrial calcium regulator)
- SET (SET nuclear proto-oncogene)
- IMPDH2 (inosine monophosphate dehydrogenase 2)
- HSPA1B (heat shock protein family A (Hsp70) member 1B)
- AARS2 (alanyl-tRNA synthetase 2, mitochondrial)
- MOGS (mannosyl-oligosaccharide glucosidase)
- BAG6 (BAG cochaperone 6)
- CACTIN (cactin, spliceosome C complex subunit)
- ACTN4 (actinin alpha 4)
- EIF4A1 (eukaryotic translation initiation factor 4A1)
- DNAJC14 (DnaJ heat shock protein family (Hsp40) member C14)
- ZNF646 (zinc finger protein 646)
